# Class I PI3K signaling events

Organism: Rattus norvegicus
Source: NCI-Nature Pathway Interaction Database, Enrichment Map gene sets
Note: members projected from human orthologs

Genes (42):
- Sgk1 (serum/glucocorticoid regulated kinase 1)
- Pdpk1 (3-phosphoinositide dependent protein kinase-1)
- Plekha1 (pleckstrin homology domain containing A1)
- Nras (NRAS proto-oncogene, GTPase)
- Pik3r1 (phosphoinositide-3-kinase regulatory subunit 1)
- Lck (LCK proto-oncogene, Src family tyrosine kinase)
- Rhoa (ras homolog family member A)
- Lyn (LYN proto-oncogene, Src family tyrosine kinase)
- Cyth3 (cytohesin 3)
- Dapp1 (dual adaptor of phosphotyrosine and 3-phosphoinositides 1)
- Hsp90aa1 (heat shock protein 90 alpha family class A member 1)
- Pik3cg (phosphatidylinositol-4,5-bisphosphate 3-kinase, catalytic subunit gamma)
- Blk (BLK proto-oncogene, Src family tyrosine kinase)
- Fgr (FGR proto-oncogene, Src family tyrosine kinase)
- Arf1 (ARF GTPase 1)
- Rap1a (RAP1A, member of RAS oncogene family)
- Btk (Bruton tyrosine kinase)
- Arf5 (ARF GTPase 5)
- Blnk (B-cell linker)
- Itk (IL2-inducible T-cell kinase)
- Inpp5d (inositol polyphosphate-5-phosphatase D)
- Rac1 (Rac family small GTPase 1)
- Yes1 (YES proto-oncogene 1, Src family tyrosine kinase)
- Syk (spleen associated tyrosine kinase)
- Kras (KRAS proto-oncogene, GTPase)
- Plcg1 (phospholipase C, gamma 1)
- Foxo3 (forkhead box O3)
- Pten (phosphatase and tensin homolog)
- Hck (HCK proto-oncogene, Src family tyrosine kinase)
- Hras (HRas proto-oncogene, GTPase)
- Adap1 (ArfGAP with dual PH domains 1)
- Cyth2 (cytohesin 2)
- Cyth1 (cytohesin 1)
- Inppl1 (inositol polyphosphate phosphatase-like 1)
- Pik3r6 (phosphoinositide-3-kinase, regulatory subunit 6)
- Pik3cb (phosphatidylinositol-4,5-bisphosphate 3-kinase, catalytic subunit beta)
- Zap70 (zeta chain of T cell receptor associated protein kinase 70)
- Lat (linker for activation of T cells)
- Fyn (FYN proto-oncogene, Src family tyrosine kinase)
- Plcg2 (phospholipase C, gamma 2)
- Src (SRC proto-oncogene, non-receptor tyrosine kinase)
- Arf6 (ARF GTPase 6)
